Adult Acute Monocytic Leukemia
Homo sapiens, Harmonizome dataset DisGeNET Gene-Disease Associations

Link: https://www.disgenet.org/browser/0/1/0/C0280634
Set type: disease
Association: gene-disease associations curated from genetic association studies
Measurement: genetic association by data aggregation from genome-wide association and other genetic association studies

Genes (63):
ABI1, ACR, AMFR, APOA1, ARHGAP26, CAB39L, CASP1, CD36, CIRBP, CREBBP, CSF3, CX3CL1, CXCL8, DERL3, DNMT3A, ELL, EP300, ERVW-1, ETS1, FABP4, FANCB, FLT3, GORASP1, HLA-A, IL6,
ITGAM, ITGB2, JARID2, KAT6A, KMT2A, MLLT3, MLLT6, MYH11, MYO1F, NME1, NONO, NPM1, NUP98, PHF6, PIK3CA, PIK3CB, PIK3CD, PIK3CG, PLA2G4A, PLG, PPARG, PRKAA1, PRKAA2, PRKAB1, RARA,
RELA, RORA, SEPTIN6, SEPTIN9, SIRPA, SYT1, SYVN1, TFRC, TOP1, TXN, VCAM1, VDR, WNK1
